Organism: Homo sapiens
Source: Harmonizome dataset GeneRIF Biological Term Annotations
Set type: biological term
Association: gene-biological term associations from literature-supported statements describing functions of genes
Measurement: association by literature curation

Genes (57):
THBS1, SDC2, RNASE3, PDGFB, SDC4, CXCL12, ELN, CXCL14, FGF2, VIM, SDC1, LIPC, SDC3, CCL2, SERPINF1, MMP13, B2M, MUC1, EDN1, HSPG2, PCSK6, LTBP2, LTBP1, FBLN5, LPL,
SULF2, ARTN, APOB, DCN, IL2, APOA5, GPC1, CHGA, CTSK, SCG2, CLEC3A, ENPP2, PTPRS, AGRN, PLA2G2A, IMPG2, SCX, PLA2G5, SULF1, TNFSF13, LIPG, EXTL2, RELN, TNF, SOX9,
CD44, DPH3, IMPG1, APP, HPSE, EDNRA, SELL

Gene list: proteoglycans
